inositol phosphate-mediated signaling
Homo sapiens, Harmonizome dataset GO Biological Process Annotations 2015

Any intracellular signal transduction in which the signal is passed on within the cell via an inositol phosphate. Includes production of the inositol phosphate, and downstream effectors that further transmit the signal within the cell. Inositol phosphates are a group of mono- to poly-phosphorylated inositols, and include inositol monophosphate (IP), inositol trisphosphate (IP3), inositol pentakisphosphate (IP5) and inositol hexaphosphate (IP6). (Gene Ontology, GO_0048016)

Link: http://amigo.geneontology.org/amigo/term/GO:0048016
Set type: biological process

Genes (15):
- ITPR3 (inositol 1,4,5-trisphosphate receptor type 3)
- NMUR1 (neuromedin U receptor 1)
- PPP3R1 (protein phosphatase 3 regulatory subunit B, alpha)
- ITPR1 (inositol 1,4,5-trisphosphate receptor type 1)
- PLCE1 (phospholipase C epsilon 1)
- EDN3 (endothelin 3)
- HRH1 (histamine receptor H1)
- LACRT (lacritin)
- RCAN2 (regulator of calcineurin 2)
- PPP3CB (protein phosphatase 3 catalytic subunit beta)
- PPP3CA (protein phosphatase 3 catalytic subunit alpha)
- EDN2 (endothelin 2)
- ITPR2 (inositol 1,4,5-trisphosphate receptor type 2)
- NMUR2 (neuromedin U receptor 2)
- EDN1 (endothelin 1)
